meiotic telomere clustering
Rattus norvegicus, Gene Ontology annotations

The cell cycle process in which the dynamic reorganization of telomeres occurs in early meiotic prophase, during which meiotic chromosome ends are gathered in a bouquet arrangement at the inner surface of the nuclear envelope proximal to the spindle pole body. This plays an important role in progression through meiosis and precedes synapsis.

Identifier: GO:0045141
Parent terms: is a telomere localization; is a chromosome organization involved in meiotic cell cycle; is a chromosome localization to nuclear envelope involved in homologous chromosome segregation
Child terms with annotated genes: meiotic telomere tethering at nuclear periphery (7)
Aspect: biological process
Evidence codes: IEA electronic annotation; ISO sequence orthology; ISS sequence or structural similarity

Genes annotated directly (3):
- Majin (membrane anchored junction protein): involved in, ISS; ISO
- Terb1 (telomere repeat binding bouquet formation protein 1): involved in, IEA; ISO
- Terb2 (telomere repeat binding bouquet formation protein 2): involved in, IEA; ISO

Genes annotated directly: acts upstream of or within, ISO (8):
Kash5, Atm, Ube2b, Terf1, Mei1, Spo11, Cep63, Mlh1

Further genes annotated to more specific terms (4):
- Spdya (speedy/RINGO cell cycle regulator family member A)
- Rad21l1 (RAD21 cohesin complex component like 1)
- Sun1 (Sad1 and UNC84 domain containing 1)
- Fbxo47 (F-box protein 47)
